Organism: Macaca mulatta
Source: Gene Ontology annotations
Aspect: molecular function
Evidence codes: IBA biological aspect of ancestor; IEA electronic annotation; ISS sequence or structural similarity

Genes annotated directly (3):
- PCSK9 (proprotein convertase subtilisin/kexin type 9): enables, IEA; ISS
- STAB2 (stabilin 2): enables, IEA; IBA
- SCARB1 (scavenger receptor class B member 1): enables, IEA; IBA

Genes annotated directly: enables, IEA (8):
- TREM2 (triggering receptor expressed on myeloid cells 2)
- LDLR (low density lipoprotein receptor)
- SORL1 (sortilin related receptor 1)
- CDH13 (cadherin 13)
- SAMD1 (sterile alpha motif domain containing 1)
- PLTP (phospholipid transfer protein)
- THBS1 (thrombospondin 1)
- STAB1 (stabilin 1)

Genes annotated directly: enables, IBA; IEA (5):
- MSR1 (macrophage scavenger receptor 1)
- CD36 (CD36 molecule)
- COLEC12 (collectin subfamily member 12)
- SCARF1 (scavenger receptor class F member 1)
- CRP (C-reactive protein)

GO term: low-density lipoprotein particle binding
Binding to a low-density lipoprotein particle, a lipoprotein particle that is rich in cholesterol esters and low in triglycerides, is typically composed of APOB100 and APOE, and has a density of 1.02-1.06 g/ml and a diameter of between 20-25 nm.
Identifier: GO:0030169
Synonyms: LDL binding
Parent terms: is a lipoprotein particle binding
